Organism: Mus musculus
Source: Gene Ontology annotations
Aspect: molecular function
Evidence codes: IDA direct assay; ISO sequence orthology

Genes annotated directly (1):
- Gys1: enables, IDA (part of glycogen biosynthetic process) PMID:17118331; IDA (part of glycogen biosynthetic process) PMID:21356517; ISO

GO term: glycogen synthase activity, transferring glucose-1-phosphate
Catalysis of the reaction: UDP-glucose + (1,4)-alpha-D-glucosyl(n) = UMP + (1,4)-alpha-D-glucosyl(n)-glucose-1-phosphate.
Identifier: GO:0061547
Parent terms: is a transferase activity, transferring phosphorus-containing groups
